protein serine/threonine/tyrosine kinase activity
Gallus gallus, Gene Ontology annotations

Catalysis of the reactions: ATP + a protein serine = ADP + protein serine phosphate; ATP + a protein threonine = ADP + protein threonine phosphate; and ATP + a protein tyrosine = ADP + protein tyrosine phosphate.

Identifier: GO:0004712
Synonyms: dual-specificity kinase activity; dual-specificity protein kinase
Parent terms: is a protein kinase activity
Child terms with annotated genes: MAP kinase kinase activity (9)
Aspect: molecular function
Evidence codes: IBA biological aspect of ancestor; IEA electronic annotation

Genes annotated directly (1):
- TTK (TTK protein kinase): enables, IEA; IBA

Genes annotated directly: enables, IEA (13):
DYRK3 RPS6KA1 DSTYK CLK3 TESK1 DYRK1A RPS6KB1 TNK2 TESK2 PRKAA2 CLK2 RPS6KA2 DYRK2

Further genes annotated to more specific terms (9):
- BRAF (B-Raf proto-oncogene, serine/threonine kinase)
- MAP2K1 (mitogen-activated protein kinase kinase 1)
- MAP2K2 (mitogen-activated protein kinase kinase 2)
- MAP2K3 (mitogen-activated protein kinase kinase 3)
- MAP2K4 (mitogen-activated protein kinase kinase 4)
- MAP2K5 (mitogen-activated protein kinase kinase 5)
- MAP2K6 (mitogen-activated protein kinase kinase 6)
- PAK3 (p21 (RAC1) activated kinase 3)
- SBK2 (SH3 domain binding kinase family member 2)
